Buchnera aphidicola (Uroleucon ambrosiae): curated Gene Ontology annotations
Source: UniProt-GOA
Evidence codes: ISS sequence or structural similarity

ketol-acid reductoisomerase activity (molecular function, GO:0004455)
- ilvC (Ketol-acid reductoisomerase (NADP(+))): enables, ISS
